# endosome organization

Organism: Homo sapiens
Source: Harmonizome dataset GO Biological Process Annotations 2025
Set type: biological process
Association: gene-biological process associations from curated gene annotations
Measurement: association by literature curation

A process that is carried out at the cellular level which results in the assembly, arrangement of constituent parts, or disassembly of endosomes. (Gene Ontology, GO_0007032)

Genes (53):
- AKTIP (AKT interacting protein)
- ALS2 (alsin Rho guanine nucleotide exchange factor ALS2)
- ANXA8L1 (annexin A8 like 1)
- ARFGEF2 (ARF guanine nucleotide exchange factor 2)
- ATP6AP1 (ATPase H+ transporting accessory protein 1)
- ATP6AP2 (ATPase H+ transporting accessory protein 2)
- ATP6V0A1 (ATPase H+ transporting V0 subunit a1)
- ATP6V0B (ATPase H+ transporting V0 subunit b)
- ATP6V0C (ATPase H+ transporting V0 subunit c)
- ATP6V1A (ATPase H+ transporting V1 subunit A)
- ATP6V1D (ATPase H+ transporting V1 subunit D)
- ATP6V1F (ATPase H+ transporting V1 subunit F)
- ATP6V1H (ATPase H+ transporting V1 subunit H)
- CHMP2B (charged multivesicular body protein 2B)
- CLCN3 (Cl-/H+ antiporter 3)
- CORO1C (coronin 1C)
- DNAJC13 (DnaJ heat shock protein family (Hsp40) member C13)
- DNM1 (dynamin 1)
- EEA1 (early endosome antigen 1)
- EXOC8 (exocyst complex component 8)
- FHIP1B (FHF complex subunit HOOK interacting protein 1B)
- HOOK1 (hook microtubule tethering protein 1)
- HOOK2 (hook microtubule tethering protein 2)
- HOOK3 (hook microtubule tethering protein 3)
- LAMTOR1 (late endosomal/lysosomal adaptor, MAPK and MTOR activator 1)
- LAPTM4B (lysosomal protein transmembrane 4 beta)
- PHETA1 (PH domain containing endocytic trafficking adaptor 1)
- PHETA2 (PH domain containing endocytic trafficking adaptor 2)
- PI4K2A (phosphatidylinositol 4-kinase type 2 alpha)
- PI4K2B (phosphatidylinositol 4-kinase type 2 beta)
- PLEKHA3 (pleckstrin homology domain containing A3)
- PLEKHF1 (pleckstrin homology and FYVE domain containing 1)
- PLEKHF2 (pleckstrin homology and FYVE domain containing 2)
- PLEKHJ1 (pleckstrin homology domain containing J1)
- PRICKLE1 (prickle planar cell polarity protein 1)
- RAB22A (RAB22A, member RAS oncogene family)
- RAB27A (RAB27A, member RAS oncogene family)
- RNASEK (ribonuclease K)
- RNF26 (ring finger protein 26)
- SNX10 (sorting nexin 10)
- SNX3 (sorting nexin 3)
- SNX33 (sorting nexin 33)
- SQSTM1 (sequestosome 1)
- TMCC1 (transmembrane and coiled-coil domain family 1)
- TMEM9 (transmembrane protein 9)
- UBR4 (ubiquitin protein ligase E3 component n-recognin 4)
- USP50 (ubiquitin specific peptidase 50)
- USP8 (ubiquitin specific peptidase 8)
- VPS11 (VPS11 core subunit of CORVET and HOPS complexes)
- VPS18 (VPS18 core subunit of CORVET and HOPS complexes)
- VPS33B (VPS33B late endosome and lysosome associated)
- WASHC4 (WASH complex subunit 4)
- WASHC5 (WASH complex subunit 5)

Link: http://amigo.geneontology.org/amigo/term/GO:0007032
